BRD4 (bromodomain containing 4) (part 10 of 18)
Homo sapiens, GTRD 20.06

Method: at least one ChIP-seq meta-cluster of the factor in the promoter, -1000 to +100 bp from the transcription start site

Bound genes, continued:
TRAJ52, MIR3185, LOC283038, RN7SL835P, ENSG00000226539, MYRF, PLAAT1, ZFC3H1, RNU6-396P, AD001527.1, TRAC, RPS11P4, Vault-3, KRTAP26-1, HIGD2B, AC023158.2, MC5R, HSD17B7P2, RTN4IP1, ZC3H12C, KAT14, RPS26P45, MIR4449, AC097359.3, GJB6,
SLC6A16, GJA5, ENSG00000264431, ENSG00000281133, ENSG00000248503, TAAR1, RNA5SP396, RPS10P4, RBMXL1, MAPKBP1, LINC01775, ENSG00000253798, POC5, AC135050.4, ENSG00000255397, RAB29, AC018521.2, TMEM114, HYOU1, RNU6-1251P, ENSG00000278942, FAM86DP, ZNF366, ENSG00000259826, GRK6,
ENSG00000178457, YKT6, AL035078.2, AC012170.2, TUBBP9, ENSG00000250966, RPL19P2, SLC27A1, LOC105375875, SIMC1, ENSG00000267140, TEN1-CDK3, ITGAX, RNU6-1053P, PTCH1, SRP54, PKDREJ, VRK2, ENSG00000235121, SUB1, AC092332.1, ENSG00000236972, ENSG00000226756, DNAJC2, PIDD1,
ATP6AP1-DT, ZNF606-AS1, GATD1, ATP13A1, MIR4661, NUCB1, ZNF804B, HNRNPH1P1, LINC01962, PEG3, ZNF236, ENSG00000272679, MAP3K4-AS1, KRTAP9-1, KCND2, AC097381.3, OBP2A, TLN1, DNAH12, AC073133.1, ROGDI, MIR1227, MIR194-1, ENSG00000167459, APH1B,
RN7SL790P, RPS13P3, SNORD46, LOC101927608, ASH1L, FGB, AL365184.1, ABCC12, ENSG00000229017, RCN3, VEGFD, RAB41, ENSG00000259459, H2BP9, RPRD1B, AMN1, ENSG00000239569, ENSG00000227925, SPATA31D2P, ENSG00000220204, ZC3H12D, ENSG00000250048, ENSG00000271500, AC244250.1, BRD7P2,
MPPED2, PRLHR, TRAPPC5, PRRG2, MIRLET7D, ENSG00000278980, MIR625, IGHVIII-25-1, BZW1, AC008906.2, UQCRFS1-DT, MT1A, RGL1, ENSG00000267786, TXNL4A, AL109838.1, AR, AC126177.3, SLC67A2, RIMS3, AAAS, ENSG00000255033, ENSG00000234323, PATZ1, ORMDL1,
STAP2, COL13A1, ENSG00000225900, RHBG, NECAB1, ENSG00000227758, AC009806.1, AC092059.1, ENSG00000233455, LOC124904116, EXOC5P1, LSM1P2, GCNT7, EEF1DP5, AC078980.1, CDADC1, LOC100422639, RFK, ITPKB, ENSG00000238290, MALAT1, BBS7-DT, ZNF555, ZNF883, AC015845.2,
SYNC, ENSG00000229388, ENSG00000140650, TRAV18, DROSHA, MAPK11, ENSG00000256582, LINC02140, LUC7L3, HAPSTR1, PACRG, CFL1P1, MIR4766, DNAJC19P2, AC136475.4, AMIGO2, ENSG00000226522, ENSG00000266981, MT-TF, PSMB2, LINC00635, HLFP1, YAP1P1, ENSG00000226840, ENSG00000241257,
MS4A6A, CCDC187, ACAN, SLC8B1, RNU6-599P, CNBP, TMEM205, ITGB2-AS1, COX8CP1, HEXA-AS1, ARHGAP39, LOC101927605, APEH, ARFGAP3, AL133232.1, RNU1-61P, ENSG00000180019, TUBB7P, LAMA3, OGFR, ZNF28, ASAH1, AL357078.1, ENSG00000230769, LOC101928295,
WWOX-AS1, ENSG00000267395, CABP4, ENSG00000231665, ENSG00000265421, RDH12, RNU6-505P, AC132825.3, RNA5SP21, ENSG00000225156, C1orf35, IQCF1, PLEKHA5, MSI2-AS1, TACC3, SH3BGR, ENSG00000223822, SLC25A4, ENSG00000236080, MT1IP, COMTD1, SNRPD2, FADD, ENSG00000255489, MFN2,
RSPO1, GALK1, AC087289.4, UMLILO, ENSG00000224231, ENSG00000223935, AC007513.1, RNU7-55P, MIR648, MC1R, MIR549A, IL13RA2, LOC124900538, RNU6-204P, GPR84, MIR6826, PRSS8, AC015563.2, EXOC3L4, LOC100421165, CTNS, MYH1, ENSG00000250053, ENSG00000267048, ENSG00000235040,
RPL18AP9, ENSG00000237874, MOGAT1, GPHN, SRP14P3, RNF182, ENSG00000226420, MIR548AU, AC126768.2, PDCD6, AL049840.5, AJ239318.1, ENSG00000239828, POMK, PLXNC1, RNU6-285P, RNA5SP29, AP001972.4, CENPVL3, RFX3, NKPD1, RN7SL268P, ENSG00000227014, AC011369.1, TMEM161B-DT,
AC005786.2, TEX29, RRAGB, MIR186, ENSG00000274748, GRIA1, ENSG00000200084, IRX5, NDST2, RNU2-24P, ENSG00000228804, ADD3, Z99758.1, DOCK8-AS1, ENSG00000245768, UBA52P9, ENSG00000279250, AKT1, HSF2BP, ENSG00000253889, ZNF620, RPL6P14, ENSG00000230879, RNA5SP488, LINC02766,
LINC00310, NUDT3, SETD4, ENSG00000281490, LOC101927269, TMPRSS11GP, ENSG00000229497, IRAK1, ENSG00000241932, CYP26A1, TIMM10, NUBP1, FZD9, COX16P1, GRID2IP, PGM5P4-AS1, ENSG00000178596, C9orf57, LOC105373373, Z83851.2, MPC1L, AC087521.3, HMGN1P23, PCDHA6, ENSG00000279629,
ENSG00000276627, AF067845.5, AL080317.1, PLEC, KCNC2, PAM, CASKIN2, LIF-AS1, NOC4L, RPL17P4, SFMBT2, RPL6P1, MIR924HG, ENSG00000237436, ZNF595, NEFHP1, P4HB, POLR2J, POP7, ZXDB, AC012170.3, SGCB, NOS2, TIA1, AC013356.4,
PPP2R3B, AC084398.2, DEFB115, MIR6864, HAUS2, FRG2C, TMEM274P, KCNH7, ENSG00000254952, ENSG00000241143, ENSG00000274985, SNX4, WNK2, LOC105377043, RFPL4AP1, LINC01871, CPSF6, AL133453.1, FAM163A, OSBPL9P1, RNU4-41P, RPL10P15, ENSG00000242390, ZNF225, TCF23,
ENSG00000249460, DPPA3, ETNK1-DT, BDNF-AS, AL583859.1, CRABP2, AP001922.6, AL731577.1, ENSG00000238150, PSENEN, CCDC59, ENSG00000228293, PCDHGB9P, RNU6-605P, VWA3B, MMP14, ENSG00000237211, PEAK3, ENSG00000255039, ENSG00000266885, AC005482.1, ZNF252P-AS1, PDILT, ENSG00000270422, HGF,
AC002428.1, TK1, ENSG00000239985, ST6GALNAC4P1, KRT18P59, AL353801.1, NIBAN3, AC012366.1, ERICH4, LINC01583, C1QB, TMEM208, BANK1, ENSG00000232355, SNORD97, ENSG00000260272, AC074044.1, DNAH2, LINGO3, MKLN1, ENSG00000226820, GTF3C2-AS1, AL390208.1, H2BC4, LOC100422399,
LOC105373352, ZNNT1, GRIK3, GPX8, AC073842.2, ENSG00000268669, PELI3, ETV5, AC093503.2, ZCCHC4, AC090912.3, LINC02026, BCL2L13, RPL23AP79, CAMK1D, RPL21P89, RBX1, ENSG00000278819, AL049629.1, MIR1282, RNU6-520P, FEZF2, PADI1, ASIC4, TTPA,
SETSIP, ENSG00000260576, ARFGEF3, NXF3, WNK4, NAPB, LOC124900462, HINT1, ENSG00000228426, LINC02840, CFAP65-AS1, ROPN1L, GIPR, ENSG00000255239, LINC00334, TRAPPC6A, SNORD114-31, ENSG00000237074, MTND4P24, NLRP3, ZNF708, LOC101927259, N4BP2L1, ZDHHC3, ENSG00000270495,
UPF3A, OR2K2, RBM22P1, ARRDC3, AL512598.1, AC118758.3, LINC01258, HMGB1P13, DSN1, FBXL17, AC128687.2, TNR, ENSG00000239238, AC005479.2, GLYATL1-AS1, ZDHHC14, ENSG00000249986, LOC102724019, RAB17-DT, ENSG00000214602, ENSG00000250299, CS, CD300C, AC004471.2, COA6-AS1,
NCK1, BRI3, ZFAND6, AC027801.4, ENSG00000177197, ENSG00000223488, TINCR, ENSG00000250711, PRDM6, MCCD1P1, PMS2P2, AC026461.3, AC069222.1, MIR3926-2, ENSG00000278938, ENSG00000218672, TMED7-TICAM2, KLHL40, LINC00839, EOLA2, IGKV1-27, DPY19L2P2, LOC100130714, ENSG00000213594, ENSG00000227834,
DCTD, ARL5C, DLL3, RPL21P126, THBS1, LMTK3, MIR4654, FAM90A1, METAP1D, ENSG00000232240, FXN, ENSG00000219582, BRMS1L, RNA5SP246, MIR3133, ENSG00000251682, AC087742.1, ENSG00000235804, AC007405.3, LCOR, ENSG00000282864, EMC3, CHERP, RNU4-61P, ATP6V1G1,
FITM2, RHEX, MCM7, AC105393.1, UPB1, LINC01015, BAZ1A, FUOM, AC134312.4, MROH2B, ENSG00000240995, SLC27A2, TSPAN1, MTATP6P13, TOMM40L, LRIG1, MACC1, RPL8, AC128707.1, RPL23AP72, RGS10, VEGFC, TRPM6, CHD4, GTF2H2C,
ENSG00000237025, ENSG00000279118, ENSG00000227709, ENSG00000255308, MOSPD3, SLC61A1, LYSMD1, ENSG00000226905, ENSG00000255057, ATP2B4, RNU6-1237P, RPSAP43, ENSG00000236235, AC129510.1, EYS, PRKAG3, BRD9, GNB4, PEBP4, VASN, BAD, ENSG00000239345, RN7SKP161, TOP2A, LRRN3,
MIR6747, ADH6, LINC02294, ENSG00000279754, ENSG00000249761, NRTN, SNX30, RALY, PTPN5, RUFY1, EOLA1, ENSG00000258404, SNRPF-DT, FAM90A10P, TEX101, ENSG00000232535, ENSG00000258752, ROSSALIND, SDF2, CPAMD8, MIR4458HG, CNTNAP5, TRIM24, UBE2V1P10, DAGLA,
RNA5SP90, AP003900.1, CLUH, EDDM13, RNU6-957P, LOC124901635, RN7SL801P, CTXND2, INSYN1, ELK2AP, AC023794.5, LOC400026, PSG3, ENSG00000259320, GPR50-AS1, MRPS28, TMF1, SEZ6L, RPL37, PHKG1, ALDH3A1, STK38, PCAT5, ENSG00000241651, AC069234.2,
AC099794.1, AC000403.1, CALU, AC079790.1, LOC100419716, GLDC, C17orf58, RNA5SP138, MIR375, AC007001.1, AC097713.1, SSMEM1, RPL13P8, SHLD1, LIPE, ZNF25-DT, ENSG00000237876, CLDN11, SRD5A2, DNAJC1, PCP4, ENSG00000278020, RNU6-1274P, OR6N1, CELA2A,
AC092953.2, RNU7-79P, AC099552.3, ENSG00000234664, ENSG00000232698, HECW1-IT1, NR2F1, ENSG00000236380, TMEM79, UBE3A, DYTN, C1orf146, ENSG00000116652, BRD9P2, ENSG00000277142, ENSG00000273541, TLR12P, SYDE2, EDA2R, CELF5, DPF2, AC011700.1, TRIM4, CLEC4C, LYSMD2,
AC004771.2, LINC02899, MTND3P23, SERPINA6, SNORD87, ZNF92, AUP1, TUBBP1, GET3, SEMA3F-AS1, TRAV33, ENSG00000212789, WASL-DT, RNU6-517P, MIR4735, ENSG00000225333, LINC02230, DCAF12, ENSG00000257488, AC009812.3, RASGEF1B, TFPT, GTF2A1, DYRK2, VPS45,
LOC101929457, IGF1, NDUFS8, TIMM23B, DNAJC9, MIR4514, RNA5SP318, DUSP4, PALM, RPL13AP20, AC110285.4, SLC18B1, ENSG00000271677, RPS12P17, SNORA48, DMTN, FHIP1B, LINC00605, RUFY2, AL021707.4, ENSG00000237499, ENSG00000215154, SLC26A3, LINC02434, AL161785.3,
CLC, ENSG00000277486, CAP1P1, ENSG00000187762, MIR5585, TMIGD1, ENSG00000270166, LINC02243, AJM1, MIR3188, ATN1, FZD5, MRPL52, ORC6, ENSG00000254418, GABRG3-AS1, AC099684.3, AC015908.2, ENSG00000267463, ZNF384, ENSG00000237887, LOC100419046, H1-6, ELOBP3, CLDN10-AS1,
RPL29P34, ENSG00000236739, AL035404.2, AC106870.1, ENSG00000243853, ENSG00000260571, AL356364.1, UGT2B17, MOCS2, LINC02901, MYO1A, UFSP2, EMX2OS, PHF1, ENSG00000269806, LINC00445, AIM2, FOSB, WFS1, PHTF2, ENSG00000230980, PAGE2, CLCC1, AC083862.2, XKR4,
ENSG00000176857, ENSG00000214772, LINC01348, AL162253.1, MIR1293, SLC48A1, SDK1-AS1, NDUFB8, PCBP1, UMODL1-AS1, MDH1, AC087388.1, KBTBD11-AS1, ENSG00000261606, ENSG00000262920, ENSG00000258560, DHRS4-AS1, SATB1, SNN, AP001432.1, ENSG00000213731, ZNF554, ENSG00000182921, LOC124900295, RPL26P29,
LOC124900313, AC068389.2, MSH3, TMEM125, LRRC34, AC012181.2, PSMD6, ENSG00000250933, PET100, AASDHPPT, FAM111B, MIR5591, PRPF31, SRP72P2, ENSG00000226878, MIR374A, ENSG00000243302, MATN2, FAM171A2, MTND5P34, RPL36AP14, GSTM3P1, SNHG12, NME5, RN7SKP252,
LINC01426, RNU6-884P, TTC9, GEMIN2, FKBP15, DPF1, IFI27L1, ACTG1P23, AP003071.1, UGDH, RHBDF2, ENSG00000256667, TFCP2, ENSG00000204055, RNA5SP208, RN7SKP30, RNF138P2, HMGB3P18, RNU6-866P, NDUFA6-DT, AC091814.1, AC015712.4, ENSG00000275634, ZCCHC10P1, ENSG00000275029,
NKIRAS2, KRABD5, LINC00051, AC018766.1, ENSG00000259532, LIF-AS2, MT-TW, GFER, LDLRAD4-AS1, DKK2-AS2, RNA5SP403, ENSG00000243491, TBC1D23, ATF7, BZW1-AS1, CHAT, LINC01255, HGFAC, RAB18, CCL21, TAPT1, REX1BD, C15orf40, SPACA7BP, ENSG00000258653,
AL133355.1, CDH18-AS1, SNORD26, ENSG00000225730, FGA, LINC02453, LINC02594, ENSG00000223910, STAG3L5P, RNA5SP69, MIR6746, RBIS, RAB6C-AS1, ENSG00000243494, ENSG00000248613, OR51A9P, MAS1L, ENSG00000257407, AC078906.1, CYRIA, CCDC90B, RPL12, CALHM1, NFE2L1, ENSG00000224647,
LINC01777, FOXS1, AC097518.1, MCF2L, KRTAP27-1, AC008115.4, S100A7, AC006296.1, RN7SL147P, ENSG00000229857, AC007099.2, ENSG00000230165, USP45, AC007228.1, AL360267.1, ATG13, SNORA6, PSMD11, AL137024.1, ENSG00000251296, ENSG00000229745, SLC35D1, ZBTB40, WRN, PRSS58,
RFKP2, MPHOSPH8, IGHA1, AL135905.1, ENSG00000235581, RN7SL221P, TAF4, AC078851.1, PPP1R26-AS1, ENSG00000280494, OR1D2, AC079612.2, ENSG00000225240, ENSG00000279306, CNN3, B3GLCT, ENSG00000203441, ENSG00000229204, AC010422.2, BCAS4, SLC25A15, AL353803.4, ZMAT5, RPS18, LOC124900440,
LOC101927575, RMDN3, ENSG00000223349, MIR34C, LINC02209, ZKSCAN3, CLDN7, AC092828.1, AL031587.3, MAN1A2, EGFL8, AC018697.1, ENSG00000257287, TRMT11, LOC124900439, LOC100419293, RNU6-805P, LOC105369595, LOC124900380, COX6CP13, ENSG00000274075, SNED1, AC020891.3, IGKV2D-30, ARPC1BP1,
FIP1L1, SLC68A1, HSPD1P7, LINC01762, MIR219B, SLC45A4-AS1, RARRES1, RABEP2, ZNF750, RHOA, ENSG00000223528, AC008738.7, ZFR2, AC011497.1, MIR567, YPEL1, AC012073.1, ENSG00000231531, AC090193.1, ENSG00000280354, TRPC6P3, DPY19L2P1, PSMF1, OR8K1, AL591926.5,
ENSG00000280367, LINC01143, RPL7P51, ENSG00000258930, YWHAH, MIR5692A1, KRT18P28, PABPC5, RPS4XP20, SPMIP4, ENSG00000274272, GOT2, AP000821.1, TBCD, MRPS15P1, ENSG00000252850, GLIS3, CIBAR1-DT, RNU6-761P, ENSG00000230353, AL035425.4, AL132655.2, AC079684.1, USP17L18, ENSG00000231020,
ENSG00000249799, LOC100289230, CCDC180, ENSG00000128438, ENSG00000233868, EIF4BP4, GLRA3, ADSL, ENSG00000257883, ATAD2B, ENSG00000227018, LRRC53, RNA5SP368, ENSG00000279946, LOC105369329, ENSG00000269763, AL445471.2, ENSG00000229949, RPL9P24, LOC105371574, ENSG00000259513, PRMT3, DDX11, KREMEN1, ENSG00000256283,
RPL38, PRDX3, SAP30BP, PRR27, LATS2, SLC36A4, NAV2-AS5, SYNJ2BP, ABCD2, AL353681.1, AC025162.1, SNORA74D, RPL7AP61, CISD3, CFAP58, WSB1, AP5S1, DPY19L3-DT, SLA, CAPN10, ENSG00000259874, AL021707.5, PRODH2, ACR, FANCL,
AC022613.3, AL390860.1, GPRASP2, AL031775.1, AC011840.3, VASP, DNAJB6, CHMP1B, RN7SL826P, ZNF367, SCARNA6, ENSG00000217027, MIR4522, KRT77, MTDHP3, AP003717.1, ZCCHC17, PLK5, LINC01831, UBIAD1, ENSG00000258776, ZSCAN32, LINC01629, AL360295.1, AP006545.2,
RNU6-276P, LOC103344931, PCDHA12, SNORD116-15, MIR4437, CXCL8, PDP2, RNU6-180P, ENSG00000224142, TPPP3, TUBB8P7, CNTRL, ENSG00000250573, ENSG00000224333, CRYBA2, PCSK5, LIPC, CFAP57, CYSLTR1, FAABTP, NLRP4, FGF2, PEX26, RGMA, ENSG00000212555,
NR4A1AS, ENSG00000224339, AC117490.2, AL138686.1, RNU6-63P, DSC3, ENSG00000244585, MIR5691, AC005522.1, TDH, TMEM126B, AMHR2, IL27RA, AC080129.1, WDR12, AL139022.2, OSGEPL1, CRISPLD1, ENSG00000222024, CCDC63, AFTPH, ENSG00000234352, GNB1-DT, INTS6L-AS1, SLC45A4,
CBX6, KCNH2, LOC107984918, RORB, AC092125.1, PRR35, MLXIP, AC008413.2, OLA1P2, ENSG00000250909, ZMYM4, ENSG00000233038, LOC105372187, KRTAP20-2, KRT16, ISCA2, ENSG00000274740, LNCATV, ENSG00000226499, NQO1-AS1, AC025752.1, PRMT7, ENSG00000255595, AC092794.2, ENSG00000255105,
AC023509.3, FCGR1A, RNA5SP89, ENSG00000259572, ENSG00000274541, AC027544.2, SEMA3D, AC091167.5, RNU6-1067P, ANKRD24, ENSG00000174715, ZNF391, ENSG00000251508, ENSG00000252045, ENSG00000225871, NID2, H3C4, RUNX1T1, PDXK, PNCK, LOC375196, CYP2G1P, ITSN2, ENSG00000226158, LOC100421347,
RNA5SP230, ENSG00000279655, VGLL1, GUSBP5, RNA5SP182, LOC124900558, ENSG00000215296, HERC2P2, IGHEP2, NBR1, BLZF1, RASSF9, ENSG00000256825, NSDHL, AL133520.1, SIM2, IGHV3-35, ST8SIA3, AC024940.6, CSTP2, ZC2HC1B, AC138393.3, COMMD6, KRT17, SMG1P5,
HEBP2, ENSG00000237629, ENSG00000279908, HNRNPLP1, ENSG00000274884, TMOD2, TFPI, ACTN1, SLC16A13, CADM3, PLXDC1, CARMIL2P1, PRRT1, RN7SL726P, AL353732.1, NOL12, PUSL1, AC090116.1, RWDD3, C1orf21, VTRNA2-2P, NALT1, ENSG00000249421, AC018521.3, AC090559.2,
LINC02122, ENSG00000271758, ENSG00000274028, AL031674.1, ENSG00000234721, ENSG00000231747, MTX1LP, MAP2K6, ENSG00000275674, RWDD2B, ADAMTS17, LOC105369908, LRRC4C, MIR5094, CAPRIN2, MIR3202-1, AC093599.1, ENSG00000259586, XKR6, ENSG00000004866, FPGT, ENSG00000230402, AC108673.2, LINC00852, MARCHF7,
B2M, RNVU1-19, RN7SKP172, SRRM1P1, PSG11, PLEKHN1, MOXD2P, DNAH10, AC106872.5, AC011500.3, ENSG00000246323, ZNF605, ENSG00000250448, UMPS, ENSG00000276156, ANKRD55, AC123023.1, ENSG00000251537, PITPNC1, AL451069.2, ENSG00000276805, AC124312.2, MIR6750, ENSG00000231550, DBH,
ENSG00000253102, SMAD9, ZNF557, ENSG00000282682, AC092295.1, ATP5MC3, ENSG00000224059, TMEM87B, UBXN8, RNF40, GCH1, UTP11, MARK2P10, NOS1AP, ENSG00000225053, DPPA3P12, ENSG00000262271, ENSG00000230565, ENSG00000214347, KCNQ5, SFXN4, EZR-AS1, VCPKMT, INIP, ENSG00000224771,
AC245140.1, RPS10P22, STS, ENSG00000225387, PTPRD-DT, ENSG00000236982, ENSG00000270494, CCM2L, AHCYL2, MIR4713, RN7SL423P, ARL6IP1, ENSG00000257193, RNU6-1108P, ENSG00000278180, LURAP1L, CC2D2A, NEU4, MIR578, RPS8P9, MPL, MUC1, ENSG00000279722, CLSTN2-AS1, MTA3,
AC006547.3, ENSG00000254699, RN7SKP97, ENSG00000274006, GGT1, GMCL2, RAB11FIP2, MIR548AM, CHCHD5, SPMIP1, ENSG00000228247, ENSG00000274414, PHKA2, RNA5SP359, QSOX1, AC007390.2, CIMIP1, ENSG00000283467, NUDT14, NARS1, LOC124902629, ENSG00000260664, LUM, ENSG00000253390, CYB5A,
KRTAP29-1, ENSG00000262772, SLC38A7, BNIP3P20, LINC01535, ENSG00000261084, MIR583HG, CC2D2B, ADAM29, RIPK2, ASB18, LOC105371734, AL136376.1, PREX2, FMN1, ENSG00000248705, ATXN1, SCN5A, NMTRQ-TTG12-1, AC148476.1, CRMP1, RIPOR3, ENSG00000279916, SEC14L6, UFM1,
RABAC1, METTL1, COL17A1, CATSPER2P2, THOC3, LOC101927588, ENSG00000236094, CPNE2, MIR3666, ENSG00000270607, MAGI1-AS1, ARHGEF39, MIR3157, ENSG00000263648, ENSG00000219387, SOHLH2, WDR7, UBE2U, C3orf80, ENSG00000249289, CARD14, ENSG00000237863, TEP1, ENSG00000225642, NDUFA11,
ENSG00000260352, ENSG00000219549, PKNOX1, MIR3926-1, AC140118.1, SLC25A46, RN7SL731P, LINC02659, MIR5582, AC022081.1, CHST13, UGT1A1, HADH, AL138916.1, IGLV2-23, RPL6P19, SELENOTP2, AC004706.1, ZBED2, TECTB, SEL1L, MPI, LINC01800, RNU6-634P, ENSG00000250115,
XYLT1, BCO2, SCAMP5, ENSG00000233673, ENSG00000225797, OR7E111P, PARP15, PWP1, RIOK3P1, ENSG00000240935, ALOXE3, GPR17, AL928654.2, AL592431.2, TGILR, GHRH, RNA5SP514, MDC1, RAET1E, SCG5, ENSG00000225123, LOC105374428, ENSG00000228262, UBXN2B, ENSG00000236060,
TRPC6P8, MADD, ENSG00000258048, POLR2I, RNA5SP499, PYCARD, ENSG00000250500, HSPBP1, AL031432.1, SOD3, AC010997.5, AC125494.1, AEN, AC087672.1, ENSG00000139656, AC084824.5, SYS1-DBNDD2, LOC124903916, SH2D4A, ENSG00000271671, GBA3, WIPF3, ENSG00000243766, MAPK14, EXOSC8P1,
EPDR1, ENSG00000214200, LINC02068, PRAMEF18, WASHC3, ENSG00000226412, RNU6-432P, OR5AC1, RANBP1, ZYG11B, ENSG00000264714, ENSG00000223473, ENSG00000275693, AC112484.1, KRT40, DMRT3, SPTBN5, ENSG00000229976, MIR4314, B4GALNT4, A1CF, RN7SKP234, LOC101930100, RPL27P12, PDCD2,
ENSG00000253605, PPP1R42, ENSG00000260643, PIWIL4-AS1, ENSG00000251550, LINC02470, ENSG00000233747, ENSG00000254336, KLKB1, LINC01840, AC026785.3, AC021979.2, RNA5SP240, BNC2-AS1, LMNTD1, AL732314.6, P2RX6, KRT8P20, TEX36-AS1, HILPDA-AS1, ENSG00000231084, AP003774.1, RNU1-115P, RNF14P3, AL355297.2,
FERMT1, RAD21-AS1, ENSG00000276570, AC078828.1, ENSG00000239969, TMEM126A, AOC3, HSD17B1P1, RN7SL146P, LOC112268252, UQCRQ, DCP2, TEX15, TMPRSS11BNL, ENSG00000267063, ENSG00000224916, AC137630.4, AL450270.1, AC009955.2, RNA5SP210, COX4I1, AC097358.2, ENSG00000124593, SCGB3A1, F2RL3,
RPL7AP4, RPL7AP11, PDLIM1P3, ENSG00000279621, RNU6-1233P, RN7SL654P, ENSG00000276015, LINC01585, ENSG00000282897, ENSG00000258244, EBLN3P, ENSG00000232497, ZNF304, FIGLA, SNORA50C, UBA5, TRIM68, LARP7P1, LINC01293, CXCL5, ENSG00000219622, AC024084.1, MTND6P21, ENSG00000258633, ENSG00000262471,
MIR1251, SDHB, LOC105377543, MANF, HERC1, ENSG00000233247, TRBV12-1, AC247036.1, ENSG00000241592, AL391863.2, LACC1, TOR1AIP2, LOC124900322, TNFSF11, ARL4D, EYA4, AC131956.2, AC025754.1, MARCHF2, SLCO4A1-AS1, CHRDL1, ENSG00000226945, AL078604.2, ENSG00000229626, AC090957.1,
OR10G3, NT5C, LINC01606, ENSG00000254286, ARL13B, PRPS1P1, SRRM4, DTX2, HSDL1, CEL, ENSG00000279393, ENSG00000270776, LINC02395, ENSG00000259603, MIR6819, FRAT2, AC124254.2, PERM1, MIR9-3HG, CAMTA1, MUC7, AK7, RN7SL814P, KRTAP19-9P, PRKAR1A,
RNU6-268P, OPHN1, AOC1, ENSG00000230614, MARK2P12, KLHL31, MIR6514, ENSG00000256482, AC123912.4, FBLN5, RNU6-550P, UBTD2, DYRK1A, MIR5584, ENSG00000237672, RASSF1, ACYP2, ELMO2, RALA, KRT16P6, ENSG00000276771, HPSE, ENSG00000224677, OTUB2, ENSG00000266397,
AC096992.2, ENSG00000237073, CSPG4P13, RNU6-1303P, LOC124905174, ENSG00000230715, LINC03129, TRDJ1, SH3D19, SP6, LIMD2, RPS29, RNA5SP418, AL035250.2, AL592043.1, PERP, CPXCR1, CYP3A4, OR13D2P, AC124069.1, AP4B1-AS1, HABP2, CARMIL1, MATN3, MBD1,
ENSG00000231031, CORO1B, IFNL4, VPS25, KHDC1-AS1, TIMP1, LOC101927253, RAB42, LRRC37A17P, RN7SKP85, CRTC1, LINC01978, AP003385.3, SGK1, SIRT4, CREB3, ENSG00000261278, CABP1-DT, LRATD2, RNU6-1309P, RGP1, AC009086.2, ENSG00000251539, RNU6-720P, COPB1,
AC103409.1, PCBP2P4, AC004982.1, RAB11B-AS1, ZNF600, IL9RP4, MMS22L, CYB5R1, ENSG00000259467, ENSG00000254192, RPL31P64, AC108472.1, TMEM72-AS1, OSCAR, MIR4327, TUBB3, SERINC1, LOC105372710, WWC2, DNM1, ENSG00000237001, ITCH, PSME4, ENSG00000263050, S100A11,
LINC01511, AC078880.1, CLNS1A, ENSG00000254262, NHS-AS1, LOC105375903, TPRA1, LINC01554, BTC, AL117379.1, SMG6, LOC101928475, OGG1, SPEM1, ARHGAP28, ENSG00000280028, ENSG00000278752, LINC00940, SLC23A1, SLC6A4, LOC100128833, ADAMDEC1, BACH1-IT3, RPL36P1, LOC105372316,
ENSG00000253385, RN7SL794P, ENSG00000233792, OR8B6P, ENSG00000250860, LPIN1, ENSG00000270282, ENSG00000260806, RNU6-1169P, CXXC5-AS1, ENSG00000227911, AC092634.4, ARL14EPL, MIR4453HG, ART1, LIME1, RN7SKP152, ATP6AP2, ENSG00000258569, ENSG00000219608, ENSG00000252868, KIF14, ST20-MTHFS, ENSG00000230039, MIR208A,
ENSG00000254427, ENSG00000224653, PGLYRP2, RN7SL371P, HSPA1L, ENSG00000278683, PPP1R2, SNHG7, RPL21P63, PIGL, MGME1, SNORA12, CCL15, AC091887.1, ENSG00000253100, RNU6-1038P, RN7SKP286, AC103796.1, ENSG00000179141, AC022784.6, ENSG00000260870, AL365295.1, LOC100420576, TBL1X, PCGF3-AS1,
ENSG00000230091, AC090510.2, TGFBRAP1, ENSG00000232946, SCN4A, C1QTNF2, PRSS42P, TRAPPC3L, FSD2, ENSG00000226461, FXR1, AL731533.1, LINC01635, ENSG00000256898, TBPL2, SRD5A1, VAV1, ENSG00000217824, RNU6-1262P, TTC21B, ENSG00000251254, DDX55, STXBP5, FAM217B, GABRA4,
ENSG00000255445, AGAP2, CISD2, RN7SKP154, RBM11, ZNF727, LOC105370993, RNU6-218P, AGAP5, RTP4, PIK3C2B, TRAV38-1, SAP30BP-AS1, MAT1A, BGLT3, ENSG00000254635, SLC25A35, MTND4P6, GCLM, KLK14, AC245519.1, NOD2, MLPH, CHMP3-AS1, AL513165.1,
ANO1, ENSG00000225964, CTDSPL, CDK14, MIR4765, SMPDL3B, MRPL3, OPCML, TMEM106B, RABGAP1L-DT, DOC2B, ARL14EPP1, ENSG00000258539, ENSG00000266995, GTF2I-AS1, HSPB2, ENPP4, TCAIM, LINC02032, LINC02028, AL390816.2, RNF151, GRM4, ELOVL2, LINC02898,
TRAPPC8, MAGEC3, LOC105375589, AL161756.1, IGLVIV-65, STAU2-AS1, ENSG00000279539, UBP1, ENSG00000231980, ENSG00000223819, HK2-DT, LOC105371279, CDAN1, NYAP1, LOC124900230, LARGE2, AC018742.1, LOC100420680, RNU6-923P, AP002336.2, LINC03009, ERCC6, SLC22A5, MAP6, ENSG00000277041,
ENSG00000237922, OR4K1, ENSG00000262008, AC022509.4, GRHL2, AC098614.1, RNU6-328P, PANX1, LINC01880, ZMYM1, ENSG00000216523, AC239800.2, ENO1P1, SHANK1, RPS4XP16, TRAJ58, SCG3, RPS3AP19, ENSG00000233133, ENSG00000214584, TEX38, HESX1, CDHR3, ENSG00000236940, GGTA2P,
TMA16, RPS3AP3, CLCA4, GKAP1, SNORA11, NBEA, MIR2909, SCARNA16, POLDIP3, ENSG00000264404, RNU6-450P, SNORD115-29, LINC01005, ENSG00000277206, HNF1B, TAF5LP1, AL133553.1, AC008250.2, JRKL, GBP3, AL121890.3, SLC5A4-AS1, TRIM61, HPDL, ZNF16,
ENSG00000235438, PHAX, BX248415.1, SLC25A19, AC092611.2, OGA, AC108134.2, ENSG00000257126, AQP2, CRTC1P1, TMEM59L, AC128709.1, STPG2, RNF32-AS1, AL590714.1, MIR8086, LINC02458, LOC100131465, MGAT4D, ENSG00000233672, CELA3B, LYL1, MPDU1, USP4, ENSG00000225263,
CKM, NLE1, AC243960.1, UBA6-DT, ENSG00000260403, LAMP2, ENSG00000236354, TTLL2, ENSG00000223612, ARRB1, MTND6P2, ENSG00000279579, GPHRB, FAM24A, LINC01518, LINC03051, ATPAF1, TRAV26-1, ENSG00000267188, ENSG00000261732, PPP1R8, ENSG00000234614, AC006063.1, RNA5SP358, TPGS2,
ADIRF, ZNF485, ENSG00000273066, ENSG00000279430, CEP112, CD248, SLC9A3-OT1, ENSG00000280303, PAN3, NGF-AS1, AL133372.2, ENSG00000219757, MIR6069, ENSG00000254111, ENSG00000279391, POLQ, DAAM2, ANKEF1, ENSG00000217769, KRT18P15, DAND5, KCTD21-AS1, RPL15P18, ENSG00000226781, MIR545,
AC007347.1, RNU1-151P, TSPAN6, ZSCAN31, AJ009632.1, CTCFL, YWHAG, C1GALT1C1, ENSG00000229948, KRT34, RPS29P22, AC104113.1, AC253576.2, TSNARE1, ZAR1L, KLHL22, ENSG00000267799, LOC107984195, AL031651.2, SRP72, ENSG00000228657, KAT7P1, KRT18P52, ENSG00000214425, SORD,
MIR4513, AARSD1P1, DUX4L45, STN1, LOC124900494, EID2, TRMT112P8, LINC01259, LINC00276, MLF1, MSMO1, CDK5RAP1, SPATA45, ERCC8, NPPB, ENSG00000250238, DNAH3, CRACR2A, ENSG00000218561, SIRT7, ENSG00000258955, KRT18, THOC2, COG4, TPRG1LP1,
SNORA77, ENSG00000240677, ENSG00000262539, ANAPC15P2, ENSG00000279368, RPL19P19, THNSL1, BICD1P1, NRAS, ENSG00000260837, AC093278.2, SLC25A30, ENSG00000254512, ALG1L10P, BTN1A1, ENSG00000254225, ENSG00000273784, AL359881.2, GALNS, ENSG00000236420, RPS12P28, FOXL2, GPC3, IL12A, PLS1P1,
ZNF75A, AC073314.1, ATXN10, MT-ND2, ZNF335, METTL16, ENSG00000278275, RPL34P13, OPTN, ENSG00000231513, DDX18P1, PKN3, IPO4, AL031666.3, CYP3A43, CCNJ, RNU1-1, ENSG00000234925, CIRBP-AS1, MRAP, TMT1A, ENSG00000224906, OPALIN, TOM1L1, ZNF155,
AC087683.2, GPRC5C, MTND5P11, PDIA5, MIR4475, BSCL2, AC114501.3, LINC00934, KCTD2, NDOR1, LINC01234, TYW1, LOC100129607, ALDH2, USP48, SLC35A1, ENSG00000280138, LOC105379388, PCOLCE-AS1, RNU6-722P, ENSG00000282795, ENSG00000227438, ENSG00000229106, MSANTD3-TMEFF1, CXorf38,
ANKS6, AC008738.2, LOC105377205, BX005266.1, TRAV5, AC244093.4, BX470209.2, AC022196.1, ENSG00000279641, OR11A1, KRTAP3-1, AC138466.3, TMEM252, LRCH2, RPL10AP12, ATP5MGP3, BTK, ENSG00000227154, CYP4F32P, LINC00601, GRPEL1, AL450344.3, AC005884.2, MIR490, MIR526A1,
ENSG00000223377, DNAAF6, MYCL-AS1, DSG1-AS1, ENSG00000273724, ENSG00000244560, ENSG00000231265, ENSG00000232161, MDGA1, MKRN2, AL357054.3, ENSG00000223878, AL391097.1, ST8SIA5-DT, MIR3120, RNA5SP211, AC015849.2, AC069444.1, HAPLN1, ENSG00000283147, ENSG00000258805, ENSG00000225027, RNU6-390P, AC103996.3, NBPF25P,
AC010997.2, CDH8-AS1, PLXNA3, ENSG00000228585, AL359710.1, ENSG00000241777, STOX2, TTC34, MIR663B, ENSG00000276965, MZF1, ENSG00000225701, ENSG00000244717, ENSG00000270996, DNLZ, ENSG00000234076, ZNF638, LINC00680, SNAPC5P1, PHLDA1-AS1, C21orf91-OT1, RNU6-1242P, ENSG00000225870, MIR6818, AC007029.1,
LINC01876, TPR, ELOVL6, CASTOR1, GPR61, DUSP19, ENSG00000269019, ADAMTS16-AS1, LINC02492, BACC1, IGHVII-53-1, MFAP1, BLM, ENSG00000283270, SAA1, AC027045.2, RELT, MIR548L, ZBTB44, SELENOH, ENSG00000279119, ANGPT1, CRYZL1, ENSG00000237193, RPS7P5,
ENSG00000280060, AC022819.1, ENSG00000260031, LHFPL4, LOC105370769, ENSG00000255230, ENSG00000276538, AL136307.1, ENSG00000213453, ENSG00000256803, RMND1, ENSG00000279223, ETFBKMT, ENSG00000251571, DEGS1, CBFA2T2, LINC02076, ENSG00000218537, SEM1, STEAP1, CRX, AC026474.1, IRF2BP1, CFL2, AP001458.1,
TMEM127, ENSG00000278990, CPLX3, C1QTNF7-AS1, SPOPL, CLPB, MIR6075, AC051619.8, ENSG00000236248, AC004147.1, OR2AQ1P, ARLN, ANKRD36B, CXCL3, ERAP2, ENSG00000258679, LHX2-AS1, EIF3J-DT, ENSG00000280069, CPLANE2, CDH19, AC006238.1, H4C13, PIP5K1B, ENSG00000270400,
CHST14, ENSG00000249486, ENSG00000217488, HIF1A, KCNH1, HRAT17, ENSG00000225746, ANKDD1A, RN7SL443P, CFAP46, AKAP6, GARIN5B, MANBA, AC024451.4, ENSG00000228790, EIF4E2, MIR7974, TIGIT, GALNT1, IGFL4, RN7SL15P, RPL13AP3, ENSG00000261759, ENSG00000248249, C1orf167-AS1,
TAS2R60, MIR4698, RGS16, ENSG00000277527, SLC60A2P1, DUSP21, SNORD14A, ANGPTL6, AC005280.1, ENSG00000254112, ENSG00000235848, MACO1, NKX6-3, ZNF577, FAM185A, ENSG00000233872, AC024610.2, MSH5, LOC105372480, PCBD2, AL136987.1, AC137630.2, ENSG00000261235, MRPS14, TADA2B,
TUBB8, ARMH4, STX5-DT, ENSG00000231909, PDZRN3-AS1, ENSG00000223421, AC073575.2, ENSG00000226230, RAMP3, HNRNPA1L2, ENSG00000280098, LINC00365, H2AC15, GRM7, ZNF321P, SCX, ENSG00000230079, GYPA, SNORD115-44, ENSG00000225345, LOC101928565, TMEM183AP5, SPMIP5, TRAPPC12, AP3D1
